Organism: Homo sapiens
Source: Human Protein Atlas

Genes (72):
ANLN, ASF1B, ASPM, AURKB, BIRC5, BUB1, BUB1B, CCNB2, CDC25C, CDC45, CDCA2, CDCA5, CDCA8, CDK1, CENPA, CENPE, CENPF, CENPM, CEP55, CHEK1, CKAP2L, CLSPN, DEPDC1, DIAPH3, DLGAP5,
E2F7, E2F8, ESCO2, ESPL1, EXO1, FAM111B, FANCI, GTSE1, HJURP, HMMR, IQGAP3, KIF14, KIF15, KIF18B, KIF20A, KIF23, KIF4A, KIFC1, KNL1, MELK, MKI67, MYBL2, NCAPG, NCAPH, NEIL3,
NEK2, NUF2, NUSAP1, PBK, PIMREG, PKMYT1, POLQ, RACGAP1, RAD51, RRM2, SGO1, SHCBP1, SKA1, SKA3, SPC24, TOP2A, TPX2, TRIP13, TROAP, TYMS, UBE2C, UHRF1

Gene class: Thyroid gland - Mitotic cells (Thyroid) (cell type enriched in tissue)
